microRNA set: histone pre-mRNA stem-loop binding (GO:0071207)
Species: Mus musculus
Database: miEAA, GO Annotations indirect mature

microRNAs (1):
mmu-miR-124-3p
